Organism: Homo sapiens
Source: Gene Ontology annotations
Aspect: biological process
Evidence codes: IMP mutant phenotype

Genes annotated directly (1):
- G6PD (glucose-6-phosphate dehydrogenase): involved in, IMP PMID:2420826

Further genes annotated to more specific terms (162):
DHODH, NPPA, NDUFB11, AMPD3, NDUFS8, ADCY10, NDUFB9, ADSS1, APRT, AK1, PFAS, NDUFA9, ADCY5, NPR1, NME7, IMPDH1, EDNRB, GUCY1B2, PPAT, ALDOA, NDUFA10, NDUFB8, ADCY4, NDUFA1, ATP5PF,
TGFB1, MT-ND6, SDHD, ADK, COX11, NDUFS7, STOML2, ATP5MG, NME4, SDHA, ADA, CDA, NDUFA12, GUCY2D, AK4, PRPSAP1, ATP5MK, ADCY9, GUCY1A2, NUDT2, ATP5F1B, NME6, NDUFS6, ATP5MF, NPPC,
CMPK1, UCKL1, ATP5ME, GMPS, PAICS, ADCY8, CARTPT, NDUFAB1, NDUFA8, ATP6V0C, ADCY1, NDUFB3, CTPS1, ATP5MC1, SDHC, NDUFS5, PAPSS2, NME2, PRPS2, UCK1, ATP5PO, NDUFV1, NDUFB10, IMPDH2, NDUFA2,
RFK, NDUFV3, NDUFS4, ADCY3, AK9, MT-ND3, GART, ADSS2, ATP5MJ, ATP5PD, HPRT1, SLC25A13, NDUFC2, ATP5MC3, ATP5F1C, ATP5F1EP2, ADCY7, NDUFA13, ATP5F1D, VPS9D1, LDHC, NPPB, MIMS2, NDUFA6, MT-ATP6,
NDUFA11, ATP5F1E, PRPS1, UMPS, DCK, ATIC, NDUFS1, PAPSS1, GUCY2C, AK4P3, NDUFB5, UPP1, AK3, NME9, NDUFB7, SDHB, AMPD2, NDUFV2, CTPS2, GUCY1B1, NTSR1, NDUFS3, MT-ND1, UPP2, UPRT,
ATP5MGL, UCK2, NDUFS2, GUCY1A1, ADCY2, NDUFB1, ATP5MC2, PRPSAP2, AK5, NDUFC1, MT-ND4, NDUFA3, PRKAG2, MT-ATP8, NDUFB4, ATP5F1A, ATP5PB, NDUFB2, GUCY2F, NDUFA7, AMPD1, GUK1, ADCYAP1R1, NDUFA5, NME3,
PRPS1L1, NPR2, NDUFB6, NME1, MT-ND2, AK2, NME5, CAD, ADCY6, ADSL, MT-ND4L, MT-ND5

GO term: ribose phosphate biosynthetic process
The chemical reactions and pathways resulting in the formation of ribose phosphate, any phosphorylated ribose sugar.
Identifier: GO:0046390
Synonyms: ribose phosphate anabolism; ribose phosphate biosynthesis; ribose phosphate formation; ribose phosphate synthesis
Parent terms: is a ribose phosphate metabolic process; is a organophosphate biosynthetic process; is a carbohydrate derivative biosynthetic process
Child terms with annotated genes: 5-phosphoribose 1-diphosphate biosynthetic process (5); ribonucleotide biosynthetic process (157)
